ALPHAK3
Homo sapiens, KEA3, The Kinase Library library

Content: substrates predicted from peptide-array kinase motifs

Predicted substrates (747):
AAMDC, ABCA2, ABCA4, ABCC4, ABLIM2, ACIN1, ACTN1, ACTN2, ADAMTS19, ADGRE2, ADIPOR1, ADNP, ADRB2, AFAP1, AFDN, AFG2A, AHCTF1, AHSA1, AMER1, ANKRD11, ANLN, AP1AR, APC, APOB, AQP5,
AQR, ARFGEF1, ARHGAP15, ARHGAP29, ARHGAP4, ARHGAP45, ARHGAP5, ARHGEF17, ARHGEF2, ARK2N, ARMCX3, ARVCF, ASMTL, ASXL2, ATAD2, ATAD2B, ATAD5, ATE1, ATF4, ATG2B, ATG4C, ATP10A, ATP2B1, ATP5PD, ATRX,
ATXN2, BABAM1, BAIAP2L1, BASP1, BAZ1A, BAZ1B, BAZ2B, BBX, BCCIP, BCL2L13, BCL6, BCLAF1, BICD2, BIRC5, BIRC6, BIVM-ERCC5, BLM, BMS1, BPTF, BRCA1, BRD4, BRD9, BRF1, BZW2, CA9,
CACHD1, CACYBP, CALD1, CAMSAP2, CAPN2, CARD9, CASKIN2, CBL, CBX1, CC2D1A, CCAR1, CCAR2, CCDC14, CCDC146, CD226, CD274, CD44, CDC23, CDC25B, CDC34, CDC37, CDC5L, CDCA7L, CDH1, CDH3,
CDK1, CDK2, CDS1, CDV3, CDYL, CEBPZ, CECR2, CENPC, CENPU, CEP120, CEP170, CEP170B, CEP350, CERS2, CETN2, CFAP410, CGAS, CHD7, CHD8, CHGB, CHRM2, CIBAR1, CIC, CIRSR, CIZ1,
CKAP4, CLIP1, CLMN, CLSPN, CLTA, CMTM6, COIL, COPG1, COTL1, CPD, CPLX1, CRNKL1, CTDP1, CTNNA1, CTPS1, CTTN, DAG1, DBF4, DCAF5, DCPS, DDX10, DDX50, DEK, DENND4A, DENND4C,
DIDO1, DIS3, DKC1, DLGAP1, DMAP1, DNTTIP2, DOCK10, DOCK2, DSC2, DSG2, DVL2, DVL3, EDF1, EEF2, EIF1AD, EIF2AK3, EIF2S2, EIF4B, EIF5, EIF5B, ELF2, EME1, ENO1, EP300, EPB41L1,
EPC1, EPC2, EPHA1, EPHA2, EPHA3, EPHA4, EPHA7, EPHB1, EPHB2, EPHB3, EPHB4, ERBB2, ERBIN, ERCC5, ERCC6, ERCC6L, ERF, ESF1, ESRRA, EVL, EZH1, EZR, FAM169A, FAM171A1, FAM174C,
FAM177A1, FAM50A, FAM50B, FANCD2, FANCM, FBXO31, FBXO38, FBXW9, FCER1G, FGA, FLNA, FMR1, FRMD3, FTSJ3, FUNDC1, FURIN, FXR1, FYB1, G3BP2, GAB1, GABBR1, GAK, GAPDH, GARS1, GCFC2,
GEMIN8, GGA1, GGT7, GOLM1, GOLPH3L, GON4L, GPATCH11, GPATCH2L, GPATCH8, GPBP1, GPN1, GPSM1, GRAMD4, GSE1, GTSE1, GZF1, H4C1, H4C11, H4C12, H4C13, H4C14, H4C15, H4C2, H4C3, H4C4,
H4C5, H4C6, H4C8, H4C9, HACE1, HAUS6, HCLS1, HDAC1, HDGF, HERC2, HEXIM1, HIVEP1, HMGN1, HNRNPK, HNRNPUL2, HP1BP3, HRAS, HRC, HSF1, HSP90AA1, HSP90AB1, HSP90B1, HSPA4, HSPH1, HTATSF1,
IFNAR2, IGF2R, IGFBP5, ILF2, INF2, INO80, INSR, IQGAP1, IRAG1, IRF3, IRGQ, IRS4, ISY1, ITGA2, ITGAM, ITK, KDM1A, KDM4A, KIAA0930, KIAA1328, KIDINS220, KIF13A, KIF20B, KIR3DL2, KIRREL1,
KMT2A, KNL1, KNOP1, LARP7, LAS1L, LEMD3, LEO1, LIG1, LMNA, LMO7, LOXHD1, LRBA, LRP12, LRRFIP2, LSM12, LTV1, LZTS2, MACROH2A1, MAD1L1, MADD, MAGED4, MAGED4B, MAK16, MAML1, MAP1A,
MAP1B, MAP2, MAP3K4, MAP4, MAP4K2, MAP4K3, MAP7D3, MAPKBP1, MAPT, MARCHF7, MARK2, MATR3, MBD1, MCM10, MCM3, MCM6, MCMBP, MDC1, MDH2, MDM2, MDN1, MEAF6, METTL14, MFAP1, MGA,
MIA3, MIDEAS, MIER1, MIER2, MIER3, MIS18BP1, MKI67, MLIP, MLLT1, MLPH, MLXIP, MON1A, MOSPD2, MPHOSPH8, MPZL1, MRTO4, MSANTD4, MSH6, MSL1, MSN, MTDH, MYC, MYCBP2, MYH1, MYH10,
MYH13, MYH2, MYH3, MYH4, MYH6, MYH7, MYH7B, MYH8, MYO18A, MYO9A, MYO9B, MYOM1, MYOM3, MYSM1, NAA15, NAP1L1, NASP, NBN, NCBP1, NCF1, NCOA6, NCOR1, NCOR2, NFATC2IP, NFKBIA,
NHEJ1, NHERF1, NIFK, NIPBL, NKX3-1, NLRP3, NOAZFP, NOB1, NOL12, NOL8, NOLC1, NOM1, NOP2, NOP58, NPAT, NPHP1, NPM1, NR1I2, NRBP2, NRCAM, NSD3, NUCKS1, NUCLEOLIN, NUDC, NUDCD1,
ODF2, OGA, ORC6, OSBPL5, OSBPL9, PABPC1L2A, PABPC1L2B, PACSIN2, PAF1, PAGE1, PAK1, PALLD, PALM2AKAP2, PAM, PARD3, PARG, PARN, PATJ, PAXBP1, PBK, PCM1, PCNP, PDCD11, PDZD8, PELP1,
PGRMC2, PHAX, PHC3, PHF14, PHIP, PHLDB1, PHRF1, PHTF1, PI4KA, PIK3AP1, PIKFYVE, PLCD3, PLCG2, PLEKHF1, PLEKHG1, PLEKHM2, PLN, PLPP1, PNISR, POLD3, POLG2, POLR1A, POLR1F, POLR2E, POLR3E,
POLR3GL, POP1, PPIA, PPP1R12A, PPP1R13B, PPP1R15B, PPRC1, PRC1, PRCC, PRDM4, PRKACB, PRKAR2A, PRKRA, PRMT6, PROS1, PRPF38A, PRPSAP1, PRRC2A, PRRC2C, PSIP1, PSMA1, PSMD1, PSME1, PSMG1, PTDSS1,
PTEN, PTK2, PTMA, PTPN1, PTPN3, PTPRCAP, PUS1, PUS3, PUS7, PWP1, QSER1, RABGAP1, RAD18, RAD51, RALBP1, RANBP1, RANBP2, RBBP6, RBBP8, RBM10, RBM19, RBM25, RBM33, RBM5, RBPJ,
RCAN3, RCOR3, RCSD1, RDX, REEP4, RERE, REST, RETREG2, RFC1, RFX3, RGPD1, RGPD2, RGPD3, RGPD4, RGPD5, RGPD6, RGPD8, RHBDF1, RIC8A, RIF1, RIPK3, RNF139, RNF220, ROCK1, RPL22L1,
RPS27A, RPS5, RPS6KB2, RREB1, RRP8, RTF1, RTL1, RUNX2, SAAL1, SACK1F, SACK1H, SAFB, SAP30, SARNP, SART1, SASH3, SCAF11, SCG5, SCRIB, SDCBP, SEC62, SEC63, SEMA4D, SERBP1, SETD1A,
SETD1B, SETD2, SF3A3, SF3B1, SF3B2, SHANK2, SHOX, SHPRH, SIX5, SKP2, SLC12A4, SLC12A5, SLC2A13, SLC35A5, SLC38A1, SLC38A12, SLC39A10, SLC3A2, SLC45A4, SLC4A1AP, SLC9A5, SLK, SMARCA1, SMARCA4, SMARCAD1,
SMARCC1, SMARCC2, SMC6, SNRPC, SNX1, SNX15, SNX16, SNX24, SPART, SPAST, SPEN, SPINDOC, SPTB, SQSTM1, SREK1IP1, SRFBP1, SRRM1, SRRM2, SRSF10, SSTR5, STAG2, STARD10, STK26, STK3, STK4,
STRAP, STRN, STX16, SUDS3, SUMO1, SUMO2, SVIL, SYNPO2L, TACC2, TAF1, TAF15, TAF2, TANC1, TANK, TAOK1, TARDBP, TBC1D23, TBC1D2B, TCEAL2, TCERG1, TCF20, TCF25, TCOF1, TDP1, TERF2,
TEX14, TEX2, TGS1, THOC1, THOC2, THRAP3, THUMPD3, TIFA, TJP1, TMCO1, TMEM45A, TMEM87A, TMEM87B, TMPO, TMX1, TNKS, TNPO1, TOP2A, TOPBP1, TOR1AIP1, TP53, TP53BP1, TP53BP2, TPD52L2, TPMT,
TPR, TRIM16, TRIM44, TRMT1, TROAP, TRPM7, TRPV2, TSC22D4, TSFM, TTBK2, TTK, TTN, TUBB1, TVP23B, TVP23C, UBA52, UBB, UBC, UBE2O, UBN2, UBR5, UPF2, UQCRH, USO1, USP14,
USP16, USP34, USP47, USP48, UTP14A, UTP18, UTP6, VAPB, VCAN, VPS13A, VPS13D, VTN, WASF2, WASHC2A, WASHC4, WDR43, WDR44, WDR47, WDR55, WDR75, WEE1, WWC1, XPC, XRCC1, XRCC5,
XRN1, YAP1, YBX1, YBX2, YBX3, YTHDC1, YTHDC2, YWHAZ, ZBTB21, ZC3H13, ZC3H8, ZDBF2, ZEB1, ZFC3H1, ZNF106, ZNF185, ZNF24, ZNF318, ZNF446, ZNF574, ZNF639, ZNF652
